microRNA set: activation of cysteine-type endopeptidase activity
Species: Homo sapiens
Database: miEAA, miRPathDB GO Biological process mature

microRNAs (2):
- hsa-miR-34a-5p
- hsa-miR-4710
